Organism: Homo sapiens
Source: Enrichr library Chromosome Location hg19
Set type: genes lying in a chromosome band
Resource: http://hgdownload.cse.ucsc.edu/downloads.html

Genes (141):
- AKAP17A (A-kinase anchoring protein 17A)
- AMELY (amelogenin Y-linked)
- ASMT (acetylserotonin O-methyltransferase)
- ASMTL (acetylserotonin O-methyltransferase like)
- ASMTL-AS1 (ASMTL antisense RNA 1)
- BCORP1 (BCL6 corepressor pseudogene 1)
- BPY2 (basic charge Y-linked 2)
- BPY2B (basic charge Y-linked 2B)
- BPY2C (basic charge Y-linked 2C)
- CD24 (CD24 molecule)
- CD99 (CD99 molecule (Xg blood group))
- CD99P1 (CD99 molecule pseudogene 1)
- CDY1 (chromodomain Y-linked 1)
- CDY1B (chromodomain Y-linked 1B)
- CDY2A (chromodomain Y-linked 2A)
- CDY2B (chromodomain Y-linked 2B)
- CRLF2 (cytokine receptor like factor 2)
- CSF2RA (colony stimulating factor 2 receptor subunit alpha)
- CSPG4P1Y (CSPG4 pseudogene 1 Y-linked)
- DAZ1 (deleted in azoospermia 1)
- DAZ2 (deleted in azoospermia 2)
- DAZ3 (deleted in azoospermia 3)
- DAZ4 (deleted in azoospermia 4)
- DDX11L16 (DEAD/H-box helicase 11 like 16 (pseudogene))
- DDX3Y (DEAD-box helicase 3 Y-linked)
- DHRSX (dehydrogenase/reductase X-linked)
- EIF1AY (eukaryotic translation initiation factor 1A Y-linked)
- FAM197Y2 (family with sequence similarity 197 Y-linked member 2)
- FAM197Y3 (family with sequence similarity 197 Y-linked member 3)
- FAM197Y4 (family with sequence similarity 197 Y-linked member 4)
- FAM197Y5 (family with sequence similarity 197 Y-linked member 5)
- FAM197Y6 (family with sequence similarity 197 Y-linked member 6)
- FAM197Y7 (family with sequence similarity 197 Y-linked member 7)
- FAM197Y8 (family with sequence similarity 197 Y-linked member 8)
- FAM197Y9 (family with sequence similarity 197 Y-linked member 9)
- FAM224A (family with sequence similarity 224 member A)
- FAM224B (family with sequence similarity 224 member B)
- FAM41AY1 (family with sequence similarity 41 member A, Y-linked 1)
- FAM41AY2 (family with sequence similarity 41 member A, Y-linked 2)
- GOLGA2P2Y (GOLGA2 pseudogene 2 Y-linked)
- GOLGA2P3Y (GOLGA2 pseudogene 3 Y-linked)
- GTPBP6 (GTP binding protein 6)
- GYG2P1 (glycogenin 2 pseudogene 1)
- HSFY1 (heat shock transcription factor Y-linked 1)
- HSFY2 (heat shock transcription factor Y-linked 2)
- IL3RA (interleukin 3 receptor subunit alpha)
- IL9R (interleukin 9 receptor)
- KDM5D (lysine demethylase 5D)
- LINC00106 (long independently transcribed non-coding RNA 106)
- LINC00278 (long independently transcribed non-coding RNA 278)
- LINC00279 (long independently transcribed non-coding RNA 279)
- LINC00280 (long independently transcribed non-coding RNA 280)
- LINC00685 (long independently transcribed non-coding RNA 685)
- LOC100652931 (RNA binding motif protein Y-linked family 1 member A1 pseudogene)
- LOC101929148 (uncharacterized LOC101929148)
- MIR3690 (microRNA 3690)
- MIR6089 (microRNA 6089)
- NLGN4Y (neuroligin 4 Y-linked)
- NLGN4Y-AS1 (NLGN4Y antisense RNA 1)
- P2RY8 (P2Y receptor family member 8)
- PCDH11Y (protocadherin 11 Y-linked)
- PLCXD1 (phosphatidylinositol specific phospholipase C X domain containing 1)
- PPP2R3B (protein phosphatase 2 regulatory subunit B''beta)
- PRKY (protein kinase Y-linked (pseudogene))
- PRORY (PRORY Y-linked lncRNA)
- PRY (PTPN13 like Y-linked)
- PRY2 (PTPN13 like Y-linked 2)
- RBMY1A1 (RNA binding motif protein Y-linked family 1 member A1)
- RBMY1A3P (RNA binding motif protein Y-linked family 1 member A3, pseudogene)
- RBMY1B (RNA binding motif protein Y-linked family 1 member B)
- RBMY1D (RNA binding motif protein Y-linked family 1 member D)
- RBMY1E (RNA binding motif protein Y-linked family 1 member E)
- RBMY1F (RNA binding motif protein Y-linked family 1 member F)
- RBMY1J (RNA binding motif protein Y-linked family 1 member J)
- RBMY2EP (RNA binding motif protein Y-linked family 2 member E, pseudogene)
- RBMY2FP (RNA binding motif protein Y-linked family 2 member F, pseudogene)
- RBMY3AP (RNA binding motif protein Y-linked family 3 member A, pseudogene)
- RPS4Y1 (ribosomal protein S4 Y-linked 1)
- RPS4Y2 (ribosomal protein S4 Y-linked 2)
- SHOX (SHOX homeobox)
- SLC25A6 (solute carrier family 25 member 6)
- SPRY3 (sprouty RTK signaling antagonist 3)
- SRY (sex determining region Y)
- TBL1Y (transducin beta like 1 Y-linked)
- TGIF2LY (TGFB induced factor homeobox 2 like Y-linked)
- TMSB4Y (thymosin beta 4 Y-linked)
- TSPY1 (testis specific protein Y-linked 1)
- TSPY10 (testis specific protein Y-linked 10)
- TSPY2 (testis specific protein Y-linked 2)
- TSPY3 (testis specific protein Y-linked 3)
- TSPY4 (testis specific protein Y-linked 4)
- TSPY8 (testis specific protein Y-linked 8)
- TTTY1 (testis expressed transcript, Y-linked 1)
- TTTY10 (testis expressed transcript, Y-linked 10)
- TTTY11 (testis expressed transcript, Y-linked 11)
- TTTY12 (testis expressed transcript, Y-linked 12)
- TTTY13 (testis expressed transcript, Y-linked 13)
- TTTY14 (testis expressed transcript, Y-linked 14)
- TTTY15 (testis expressed transcript, Y-linked 15)
- TTTY16 (testis expressed transcript, Y-linked 16)
- TTTY17A (testis expressed transcript, Y-linked 17A)
- TTTY17B (testis expressed transcript, Y-linked 17B)
- TTTY17C (testis expressed transcript, Y-linked 17C)
- TTTY18 (testis expressed transcript, Y-linked 18)
- TTTY19 (testis expressed transcript, Y-linked 19)
- TTTY1B (testis expressed transcript, Y-linked 1B)
- TTTY2 (testis expressed transcript, Y-linked 2)
- TTTY20 (testis expressed transcript, Y-linked 20)
- TTTY21 (testis expressed transcript, Y-linked 21)
- TTTY21B (testis expressed transcript, Y-linked 21B)
- TTTY22 (testis expressed transcript, Y-linked 22)
- TTTY23 (testis expressed transcript, Y-linked 23)
- TTTY23B (testis expressed transcript, Y-linked 23B)
- TTTY2B (testis expressed transcript, Y-linked 2B)
- TTTY3 (testis expressed transcript, Y-linked 3)
- TTTY3B (testis expressed transcript, Y-linked 3B)
- TTTY4 (testis expressed transcript, Y-linked 4)
- TTTY4B (testis expressed transcript, Y-linked 4B)
- TTTY4C (testis expressed transcript, Y-linked 4C)
- TTTY5 (testis expressed transcript, Y-linked 5)
- TTTY6 (testis expressed transcript, Y-linked 6)
- TTTY6B (testis expressed transcript, Y-linked 6B)
- TTTY7 (testis expressed transcript, Y-linked 7)
- TTTY7B (testis expressed transcript, Y-linked 7B)
- TTTY8 (testis expressed transcript, Y-linked 8)
- TTTY8B (testis expressed transcript, Y-linked 8B)
- TTTY9A (testis expressed transcript, Y-linked 9A)
- TTTY9B (testis expressed transcript, Y-linked 9B)
- TXLNGY (taxilin gamma Y-linked (pseudogene))
- USP9Y (ubiquitin specific peptidase 9 Y-linked)
- UTY (ubiquitously transcribed tetratricopeptide repeat containing, Y-linked)
- VAMP7 (vesicle associated membrane protein 7)
- VCY (variable charge Y-linked)
- VCY1B (variable charge Y-linked 1B)
- WASIR1 (WASH and IL9R antisense RNA 1)
- XGY2 (XG Y-linked 2 (pseudogene))
- XKRY (XK related, Y-linked (pseudogene))
- XKRYP7 (XK related, Y-linked pseudogene 7)
- ZBED1 (zinc finger BED-type containing 1)
- ZFY (zinc finger protein Y-linked)
- ZFY-AS1 (ZFY antisense RNA 1)

Gene set: chrY
